Organism: Rattus norvegicus
Source: Gene Ontology annotations
Aspect: biological process
Evidence codes: ISO sequence orthology

Genes annotated directly (1):
- Foxc1 (forkhead box C1): acts upstream of or within, ISO | involved in, ISO

Genes annotated directly: acts upstream of or within, ISO (7):
Exoc4, Wnt11, Hnf1a, Htt, Lef1, Foxc2, Wnt5a

Further genes annotated to more specific terms (1):
Wnt3a

GO term: paraxial mesoderm formation
The process that gives rise to the paraxial mesoderm. This process pertains to the initial formation of the structure from unspecified parts.
Identifier: GO:0048341
Parent terms: is a mesoderm formation; part of paraxial mesoderm morphogenesis
Child terms with annotated genes: paraxial mesodermal cell differentiation (2)
